Organism: Mus musculus
Source: miEAA, GO Annotations indirect mature

microRNAs (12):
- mmu-miR-1192
- mmu-miR-126a-5p
- mmu-miR-143-3p
- mmu-miR-145a-5p
- mmu-miR-155-5p
- mmu-miR-17-5p
- mmu-miR-223-3p
- mmu-miR-495-3p
- mmu-miR-669a-3-3p
- mmu-miR-669a-3p
- mmu-miR-669o-3p
- mmu-miR-7b-5p

microRNA set: endocrine signaling (GO:0038002)
